# NAC103 binding targets

Organism: Arabidopsis thaliana
Source: Plant Cistrome DAP-seq (O'Malley et al. 2016)
Assay: DAP-seq on PCR-amplified, unmethylated leaf genomic DNA
Peaks: 3239
Target rule: peak summit from 1,000 bp upstream to 200 bp downstream of the gene start

Genes with a peak near their start (891):
ABAP1, ABC4, ABCA3, ABO6, ACC2, ACOS5, ADH1, AGK2, AGL101, AGL97, AGO3, AHP2, AIP3, AL3, AL7, ANAC087, ANX2, AO1, AOX1B, AOX1C, APD4, APPB1, APX3, APX6, ARI13,
ARI16, AT1G01640, AT1G01730, AT1G02540, AT1G02550, AT1G02670, AT1G03640, AT1G03660, AT1G04540, AT1G05240, AT1G05700, AT1G06148, AT1G06330, AT1G07190, AT1G08040, AT1G08790, AT1G09170, AT1G09820, AT1G09880, AT1G09932, AT1G10586, AT1G11240, AT1G11684, AT1G13480, AT1G13485,
AT1G14688, AT1G15385, AT1G16770, AT1G16905, AT1G17430, AT1G17910, AT1G17960, AT1G18470, AT1G18486, AT1G18490, AT1G18960, AT1G19020, AT1G19390, AT1G19410, AT1G20170, AT1G20180, AT1G20520, AT1G20670, AT1G20680, AT1G20750, AT1G20760, AT1G20800, AT1G21520, AT1G21528, AT1G21990,
AT1G23270, AT1G23560, AT1G23830, AT1G23840, AT1G24420, AT1G26200, AT1G26410, AT1G26730, AT1G27050, AT1G27260, AT1G27690, AT1G28020, AT1G28590, AT1G28610, AT1G29720, AT1G29870, AT1G30170, AT1G30660, AT1G30680, AT1G30755, AT1G30757, AT1G31550, AT1G31620, AT1G32140, AT1G32250,
AT1G32470, AT1G32920, AT1G33490, AT1G33500, AT1G33820, AT1G33840, AT1G34050, AT1G34490, AT1G35330, AT1G35350, AT1G35890, AT1G36990, AT1G41820, AT1G43600, AT1G44080, AT1G47395, AT1G47680, AT1G48700, AT1G49110, AT1G49140, AT1G49150, AT1G49280, AT1G49350, AT1G49390, AT1G49830,
AT1G49832, AT1G49870, AT1G50080, AT1G51890, AT1G51900, AT1G52220, AT1G52315, AT1G52450, AT1G52780, AT1G53200, AT1G53550, AT1G54550, AT1G55070, AT1G56100, AT1G56145, AT1G57565, AT1G57690, AT1G58060, AT1G58070, AT1G58090, AT1G58120, AT1G58122, AT1G58310, AT1G60240, AT1G60340,
AT1G60380, AT1G60750, AT1G61270, AT1G61640, AT1G62150, AT1G62160, AT1G62170, AT1G62320, AT1G62820, AT1G62935, AT1G63105, AT1G63110, AT1G63530, AT1G63535, AT1G63550, AT1G64107, AT1G64330, AT1G65000, AT1G65220, AT1G65500, AT1G65510, AT1G66130, AT1G66910, AT1G67238, AT1G67855,
AT1G67856, AT1G69130, AT1G69480, AT1G70030, AT1G70550, AT1G71015, AT1G71200, AT1G71780, AT1G71940, AT1G72460, AT1G72690, AT1G72760, AT1G72790, AT1G72800, AT1G73340, AT1G73630, AT1G74458, AT1G74730, AT1G74870, AT1G76460, AT1G77750, AT1G77932, AT1G78190, AT1G78520, AT1G78720,
AT1G78840, AT1G80150, AT1G80320, AT2G01023, AT2G02410, AT2G02660, AT2G02890, AT2G02900, AT2G03565, AT2G04050, AT2G05060, AT2G06908, AT2G07213, AT2G08986, AT2G11778, AT2G13272, AT2G15670, AT2G17740, AT2G18190, AT2G18193, AT2G18330, AT2G18917, AT2G18969, AT2G19210, AT2G20440,
AT2G20463, AT2G20515, AT2G20720, AT2G21200, AT2G21640, AT2G21760, AT2G22360, AT2G23400, AT2G23834, AT2G24250, AT2G24255, AT2G24400, AT2G24410, AT2G24420, AT2G24510, AT2G25970, AT2G26440, AT2G26850, AT2G27700, AT2G27710, AT2G28105, AT2G29220, AT2G29250, AT2G29790, AT2G29800,
AT2G29820, AT2G29930, AT2G30942, AT2G31035, AT2G31335, AT2G32235, AT2G32500, AT2G32730, AT2G33200, AT2G34355, AT2G34380, AT2G35430, AT2G37070, AT2G37470, AT2G38150, AT2G38250, AT2G38570, AT2G39650, AT2G41473, AT2G41920, AT2G43280, AT2G43700, AT2G43960, AT2G44070, AT2G44090,
AT2G44360, AT2G44390, AT2G44400, AT2G44580, AT2G44710, AT2G44930, AT2G45040, AT2G45630, AT2G46190, AT2G46308, AT2G47010, AT2G47560, AT3G01030, AT3G01560, AT3G01760, AT3G02100, AT3G02590, AT3G03510, AT3G04150, AT3G04200, AT3G05327, AT3G05450, AT3G05460, AT3G05746, AT3G06090,
AT3G06640, AT3G09020, AT3G09120, AT3G09130, AT3G09330, AT3G10320, AT3G10590, AT3G10930, AT3G11285, AT3G11560, AT3G11770, AT3G12420, AT3G12775, AT3G13230, AT3G13882, AT3G13900, AT3G14170, AT3G14520, AT3G14970, AT3G15040, AT3G15111, AT3G16510, AT3G16851, AT3G17155, AT3G17265,
AT3G17530, AT3G17890, AT3G18620, AT3G18640, AT3G18840, AT3G18880, AT3G19235, AT3G20160, AT3G20200, AT3G20220, AT3G21130, AT3G21338, AT3G22030, AT3G22350, AT3G23350, AT3G24780, AT3G26140, AT3G26730, AT3G26880, AT3G27865, AT3G27880, AT3G28321, AT3G28570, AT3G28580, AT3G28610,
AT3G29340, AT3G29720, AT3G30840, AT3G43170, AT3G43750, AT3G44400, AT3G44780, AT3G45310, AT3G45320, AT3G45330, AT3G45390, AT3G45460, AT3G45510, AT3G45540, AT3G45670, AT3G45680, AT3G45710, AT3G45730, AT3G45740, AT3G46260, AT3G46870, AT3G46890, AT3G46901, AT3G47660, AT3G48020,
AT3G48390, AT3G50270, AT3G50290, AT3G50300, AT3G51220, AT3G52460, AT3G52700, AT3G53294, AT3G53490, AT3G53550, AT3G53980, AT3G54000, AT3G54060, AT3G54130, AT3G56510, AT3G56760, AT3G57250, AT3G57680, AT3G57770, AT3G57960, AT3G58320, AT3G58340, AT3G58420, AT3G58877, AT3G59240,
AT3G59250, AT3G59260, AT3G60050, AT3G60560, AT3G60960, AT3G61300, AT3G61790, AT3G62010, AT4G00520, AT4G00610, AT4G00780, AT4G01023, AT4G03370, AT4G03620, AT4G03630, AT4G03830, AT4G04690, AT4G05260, AT4G05370, AT4G05380, AT4G05470, AT4G05494, AT4G06598, AT4G07932, AT4G08267,
AT4G08280, AT4G08730, AT4G08740, AT4G08760, AT4G09100, AT4G09120, AT4G09770, AT4G09775, AT4G10010, AT4G10820, AT4G11580, AT4G11590, AT4G11700, AT4G12065, AT4G12590, AT4G12600, AT4G12930, AT4G12940, AT4G13440, AT4G13680, AT4G13840, AT4G13860, AT4G14225, AT4G14530, AT4G15040,
AT4G15050, AT4G16560, AT4G16710, AT4G16745, AT4G16920, AT4G17780, AT4G18100, AT4G18660, AT4G19250, AT4G19460, AT4G19610, AT4G20100, AT4G21240, AT4G21250, AT4G22380, AT4G22485, AT4G22505, AT4G23360, AT4G23510, AT4G24300, AT4G24310, AT4G24610, AT4G25070, AT4G25180, AT4G25290,
AT4G25740, AT4G26350, AT4G26480, AT4G27885, AT4G27890, AT4G27900, AT4G28330, AT4G28460, AT4G29030, AT4G29250, AT4G29970, AT4G30030, AT4G30040, AT4G30872, AT4G30910, AT4G31040, AT4G31170, AT4G31615, AT4G31620, AT4G32510, AT4G32785, AT4G32790, AT4G34330, AT4G35589, AT4G36420,
AT4G37030, AT4G37820, AT4G37860, AT4G38552, AT4G38560, AT4G38640, AT4G38650, AT4G39240, AT4G39290, AT4G39300, AT4G39345, AT5G02140, AT5G02180, AT5G02220, AT5G02385, AT5G03580, AT5G03668, AT5G04000, AT5G09770, AT5G10210, AT5G10278, AT5G10340, AT5G10660, AT5G10730, AT5G11027,
AT5G11325, AT5G11370, AT5G12100, AT5G13210, AT5G14150, AT5G14495, AT5G14610, AT5G14710, AT5G14990, AT5G15000, AT5G16090, AT5G17130, AT5G17650, AT5G17830, AT5G18130, AT5G18910, AT5G18920, AT5G22190, AT5G22870, AT5G23390, AT5G23840, AT5G24040, AT5G24070, AT5G24240, AT5G25320,
AT5G25340, AT5G25430, AT5G26100, AT5G26114, AT5G26300, AT5G27945, AT5G28010, AT5G28320, AT5G28910, AT5G29210, AT5G33370, AT5G36260, AT5G37140, AT5G37200, AT5G37210, AT5G37220, AT5G38386, AT5G38570, AT5G38905, AT5G39000, AT5G39010, AT5G39390, AT5G40070, AT5G41500, AT5G41774,
AT5G41780, AT5G42203, AT5G42410, AT5G43390, AT5G43520, AT5G44950, AT5G45428, AT5G45430, AT5G46490, AT5G46530, AT5G47030, AT5G47290, AT5G47300, AT5G48710, AT5G48740, AT5G49780, AT5G50220, AT5G51360, AT5G51530, AT5G51540, AT5G51740, AT5G52090, AT5G52930, AT5G53230, AT5G53240,
AT5G53650, AT5G54240, AT5G54370, AT5G54450, AT5G54550, AT5G54560, AT5G55055, AT5G55056, AT5G55060, AT5G55150, AT5G55270, AT5G55750, AT5G55780, AT5G55980, AT5G56400, AT5G56690, AT5G56890, AT5G56960, AT5G56980, AT5G57760, AT5G58412, AT5G58610, AT5G59230, AT5G59860, AT5G60060,
AT5G60070, AT5G60080, AT5G60530, AT5G60570, AT5G61390, AT5G61400, AT5G61510, AT5G62780, AT5G62865, AT5G62970, AT5G63690, AT5G65030, AT5G65660, AT5G66052, AT5G66790, AT5G67150, AT5G67410, AT5G67540, ATJ6, AtkdsA1, BAG2, BASL, BCS1, BGAL15, BIM3,
BLH11, bZIP, bZIP42, bZIP43, bZIP68, bZIP75, c-NAD-MDH2, CA2, CAD1, CAM3, CAP1, CASP5, CAT9, CDKC;1, CEN2, chr31, CHR34, CHX3, CIP4, CIPK13, CIPK19, ckl8, CLE9, CNGC16, COBL11,
CPK20, CPL5, CRF3, CRF5, CRF6, CRK13, CRK27, CRL, CRR1, CRR28, CYCA3;3, CYP706A7, CYP71B9, CYP76C6, CYP81F4, CYP86C2, CYP96A11, CYP96A14P, DAU1, DAZ2, DBR1, DCAF1, DG1, DIS1, DLAH,
DREB19, DSK2, DYT1, DYW1, EB1C, EC1.2, EC1.3, EDA36, EIR1, EMB1030, emb1381, EMB2271, EMB2423, EMB3006, EXPA2, FAB1D, FAD5, FLA6, FRS5, G18F, GA2OX2, GA2OX8, GATB, GC4, GDPD2,
GEX1, GRF8, GRP3S, GRP5, GSTF12, GSTF4, GSTU14, GTG1, GulLO7, HA8, HAC2, HAI3, HB1, HBT, HCF173, HDG4, HDG7, HEMA3, HOL2, HOL3, HR3, HSBP, HSP23.6-MITO, IDA, IDH-IV,
INH3, IPT2, IREG1, IRX3, JAC1, JRG21, KRP6, LAC5, LCD1, LHT7, LIP1, LOG5, LTL1, maMYB, MAN6, MAP2B, MEF14, MEF22, MGD1, MGP4, MIOX2, MIR847, MIR870, ML3, MLP168,
MNS2, MOL1, MSRA5, MYB31, MYB39, MYB59, NAC010, NAC023, NAC024, NAC044, NAC057, NBP35, NDB1, NDB2, NDB3, NF-YB3, NF-YC5, NHL25, NRAMP6, NTRB, NUC-L2, OBE2, OPT5, OVA6, PAB1,
PAP28, PARP1, PARVUS, PHB4, PHE1, PHOT1, PHT1;3, PHT1;9, PI4K GAMMA 4, PLC9, PLDDELTA, PMH2, PMP22, PMZ, Pol{lambda}, PPD5, PSAH2, PSD1, PUB15, PUM21, PUP18, QWRF7, RAD51, RAP2.4, RBL10,
RBL4, RGP3, RIC2, RIC5, RKD4, RKD5, RLP47, RLP55, RNR2A, ROPGEF8, ROPGEF9, RPL24A, RPS17, RPT5B, RRP41, RTFL11, RUG3, SBH2, SCPL43, SK10, SK21, sks16, SLK2, SNC1, SP1L5,
SPT, SRD2, SRO3, STP11, STP6, SYP131, TAF11b, TBL43, TCP10, TES, TFIIB, THH1, Tic20-IV, TIL, TPPD, TPPH, TPR12, TPR13, TPR4, TRFL4, TRM30, TRM6, TRM9, TRXF2, TZP,
U12, U6-29, UBP1B, UBQ12, UBQ9, VAMP727, VFB1, WR3, WRKY20, XIC, XIE, XTH17, XTH18, XTH3, XYLT, YUC8

Family: NAC
Product: NAC domain containing protein 103
GEO sample: GSM1925573
